Cpppa
Caenorhabditis elegans, Alliance of Genome Resources curated wild-type expression

embryonic cell

Identifier: WBbt:0006024
Parent terms: is a embryonic cell

Genes expressed here (3):
- nhr-2 (Nuclear hormone receptor family member nhr-2): (Nematoda Life Stage, immunohistochemistry) PMID:9133437
- hlh-2 (Helix-loop-helix protein hlh-2): (Nematoda Life Stage, immunohistochemistry) PMID:9187144
- pal-1 (Homeobox protein pal-1): (Nematoda Life Stage, immunohistochemistry) PMID:11133155
